# Basal Ganglia Diseases

Organism: Homo sapiens
Source: Comparative Toxicogenomics Database

Marker or mechanism genes (12):
- CYP2D6 (cytochrome P450 family 2 subfamily D member 6 (gene/pseudogene)): PMID 16000684
- DRD2 (dopamine receptor D2): PMID 11198054, 12211096, 18480698, 19225277, 19506579
- DRD3 (dopamine receptor D3): PMID 19506579
- HTR2A (5-hydroxytryptamine receptor 2A): PMID 18480698
- MICU1 (mitochondrial calcium uptake 1): PMID 24336167
- PDE8B (phosphodiesterase 8B): PMID 20085714
- PDGFB (platelet derived growth factor subunit B): PMID 25938945
- PDGFRB (platelet derived growth factor receptor beta): PMID 25938945
- PRL (prolactin): PMID 7214106
- SLC19A3 (solute carrier family 19 member 3): PMID 19387023
- SLC20A2 (solute carrier family 20 member 2): PMID 25938945
- XPR1 (xenotropic and polytropic retrovirus receptor 1): PMID 25938945

Identifier: MESH:D001480
